# Thrombosis of cerebral veins

Organism: Homo sapiens
Source: DisGeNET, all sources
Class: Disease or Syndrome

Score 0.1 to 0.3 (9):
- F2 (coagulation factor II, thrombin)
- MTHFR (methylenetetrahydrofolate reductase)
- SERPINC1 (serpin family C member 1)
- PROC (protein C, inactivator of coagulation factors Va and VIIIa)
- PROS1 (protein S)
- F13A1 (coagulation factor XIII A chain)
- HABP2 (hyaluronan binding protein 2)
- PDE4D (phosphodiesterase 4D)
- PRKAR1A (protein kinase cAMP-dependent type I regulatory subunit alpha)

Score below 0.1, mostly text-mined (26):
- F5 (coagulation factor V)
- JAK2 (Janus kinase 2)
- CPB2 (carboxypeptidase B2)
- SERPINE1 (serpin family E member 1)
- COX8A (cytochrome c oxidase subunit 8A)
- GPX3 (glutathione peroxidase 3)
- ANXA1 (annexin A1)
- ANXA2 (annexin A2)
- APLP2 (amyloid beta precursor like protein 2)
- APOE (apolipoprotein E)
- KLK3 (kallikrein related peptidase 3)
- ASL (argininosuccinate lyase)
- CFB (complement factor B)
- CBS (cystathionine beta-synthase)
- COL4A1 (collagen type IV alpha 1 chain)
- CYP2C9 (cytochrome P450 family 2 subfamily C member 9)
- ENO2 (enolase 2)
- F7 (coagulation factor VII)
- GLA (galactosidase alpha)
- IL6 (interleukin 6)
- LPA (lipoprotein(a))
- PAEP (progestagen associated endometrial protein)
- PLG (plasminogen)
- PLIN1 (perilipin 1)
- HSD17B6 (hydroxysteroid 17-beta dehydrogenase 6)
- SH2B2 (SH2B adaptor protein 2)

UMLS: C0151945
